Gene list: nerve
Species: Homo sapiens
Database: Harmonizome dataset GTEx Tissue Gene Expression Profiles
Description: Any of the filamentous bands of nervous tissue that connect parts of the nervous system with the other organs, conduct nervous impulses, and are made up of axons and dendrites together with protective and supportive structures. (BRENDA Tissue and Enzyme Source Ontology, BTO_0000925)
Set type: tissue
Association: gene-tissue associations by differential expression of gene across tissues
Measurement: gene expression by RNA-seq

High expression (2139):
GAS2L3, LINC02692, INF2, DHH, DCLK3, OTUD7B, SECISBP2L, GAB4, NPM1P50, ANGPTL7, TMEM215, OR6B2, OR6B3, PPP4R2, FGF4, MPZ, GNRH1, LMO7DN, STARD13-AS, USP53, BIRC7, ARHGEF10, PRX, BMP8B, SPMIP2,
CAHM, ENTHD1, NEK1, MAPRE1P1, OR2AT4, PLEKHA4, LCTL, CLDN20, ARHGAP19, PMP22, TMPRSS5, PTPDC1, CYP2U1, FIGN, IFNA20P, NGFR, DRP2, ADO, LINC00466, SORCS1, POLD2P1, EGR2, LMTK1, NRBP2, DAG1,
FOXE3, PSMC3IP, POM121L14P, STARD13, CLDN19, ITGA6, ALLC, LGI4, ST6GALNAC2, EXOSC10, SPTBN5, IL9, WNT6, KCNK12, GLI1, CHL1-AS1, GAPDHP42, TMEM95, EHBP1, USP46-DT, ADD3, CUEDC2, HSPA12A, NRIP2, CHL1-AS2,
GAB1, ERVW-1, KYAT3, STARD13-IT1, TTLL4, FOXD3, CDH19, IL17B, GFRA3, C9orf50, KIF19, CDH7, DHX9P1, KRT18P21, PUF60, BEST1, MIR378H, SNX24, LRRC8B, ANKRD30BP1, SHC4, MIR5006, EPB41L2, ITGB8, ARHGAP39,
GAPDHP15, PTCH1, PCBP4, SLC2A1, RBM33, OR2AT2P, TSC22D4, TAX1BP3, TAF9BP1, OSGIN2, CEACAM19, TJP1, NCMAP, FNTA, DISC1, PSMF1, FMNL3, TSC22D3, PDRG1, SLC25A48, OR7E11P, ABCA8, RBBP4P4, UBXN2A, MIR5093,
SFRP5, PALS2, KRT223P, LINC00911, DCDC2C, CYB5R2, OXCT2, CHEK2, AHR, RNF103, COL28A1, NBPF18P, FER, SPMIP5, APOD, IFNA22P, EXTL1, CLCN2, TRAV8-5, ARL2, MYMK, OR56B2, KANK4, SESN3, INSC,
ARHGEF37, RPS7P6, SAP30BP, SPTBN1, LRIT3, LINC01193, KRR1P1, ZC3H12C, CASKIN2, ANKRD30B, OR52N3P, SERPINB9, SEMA4C, ASPA, SAMHD1, OR52N2, GAPDHP70, SPIRE1, CBFB, ARHGAP42, BRD7P3, CADM4, EEF1A1P27, SH3TC2, SMCO3,
FABP5P12, CHL1, IGHV1OR16-1, NDRG1, SGCB, FUT8, PGAM1P3, TXNRD3, GJC3, PDCD6IP, LHPP, MRPS31P5, SORCS2, EVI5, RPL7P44, SPRY2, ITCH, ARHGEF26, NAA11, FGFBP2, OR2C1, MCFD2P1, MIR657, CTNNA1, PIAS4,
GRIK3, FBXL4, C18orf54, ITPRID2, SYCE2, HMGB3P9, EXOC1, GSX2, CEP97, SOX10, ENPP6, RPL5P11, PRELID3A, PRRG3, SLC24A4, KCNMB4, FAM180B, USP44, IFNA5, AHNAK, TCP11L1, MIA, KCTD11, RAB30-DT, FGD5-AS1,
TNS3, MIR663A, MKLN1, ARF4P4, CLEC20A, IFIT1P1, DELEC1, SBSPON, SFSWAP, GTF2F2, SBF1P1, ARHGAP31-AS1, BTAF1, PINX1, SEMA3B, LCA10, HNRNPA1P22, SOX8, POU3F1, LTN1, RBMS3-AS1, RNF13, KCTD9, MSH4, PDC,
IL1RAPL1, RHBDF1, PLEC, CEP152, PIN4P1, PMP2, S100B, BIRC2, DSTNP1, SPIN2A, NPFFR1, ZDHHC8, PARD3B, OGA, LRCH3, UBE2E2, SPATA6, XKR4, ZSWIM6, FIBIN, QKI, TERF1, LINC00462, SPACDR, CSNK1G3,
TAFA5, LRRCC1, MIR4441, STARD6, KXD1, FOXD1, STARD9, DACT1, FBXL7-AS1, CEP57L1, ABCA2, STRADA, PIK3R1, PABPC1P7, FAR1, EEF1GP3, TMEM132B, RBM11, ADAMTS14, VWA1, CEP85L, MAPK8IP1, PTGFR, GAL3ST1, ENTPD2,
PLLP, FAM178B, DICER1, FRMD8, DLEU7, SRM, RNU6-30P, FLNB, THBS4-AS1, VN1R83P, NUTM2HP, SLC25A6P4, ALG6, HERC2P9, PHLDA3, RGS1, CCDC82, CTNS, RNA5SP309, VIT, GPR137B, SF3A3P2, STX2, COL9A3, IGHV3OR16-9,
CMTM5, GIT1, CACNA2D4, ENDOD1, PAPLN, ABCD3, SPHK1, SNRPFP2, CAB39L, MATN3, NUDT16, SLC66A3, NBN, KIF13B, MTND2P32, POLA1, FOXD2, RAD9B, RPS12P27, CICP1, PRMT2, IGSF11-AS1, NCBP3, MINDY2, ZNF706,
DMD, PDZD2, RPS20P33, TSPAN11, PODNL1, FGF14-AS2, SSH1, WASHC2FP, ANKRD36, CNTN4-AS2, TLK2, SNORD121A, DEFB109A, SEMA5A, KRCC1, PPIP5K2, CADM2-AS2, ANKRD13C, PSMG3-AS1, DENND6A, TTC21B, ADCY3, GPC6-AS2, MEOX2, ZCCHC24,
RPS19P3, PLXNB3, ACKR2, NEGR1, RELN, OR5B12, LINC01310, TLE1, FLVCR2, FNTAP1, JOSD2, GAS7, NDUFAF4P3, FADS3, GALC, SCN7A, FARSBP1, RASGEF1C, KRABD1-AS1, VDAC1P10, ADAM10, DNAJB12, MYO9A, HMGN1P9, RHEBL1,
BCLAF3, RNU6-26P, HCN1, POU2F1, INO80, TET1, ADH5P3, OR2K2, OR1N1, MDN1, POU4F3, SIK3-IT1, PLSCR4, CELF2-AS1, FGFBP3, XRCC6P4, THAP12P6, ARSK, INTS2, MICALL2, SOCS4, ABCA9, PROS1, KLHL28, RGS6,
SAMD4B, RADIL, EBF2, FAXDC2, ABCA10, PIGU, GAPDHP41, CCL13, TNRC6C, RAD54L2, DYNLRB1, VPS26BP1, LHCGR, TLE2, AKAP19, RTKN, ADAT2, CDO1, ERCC6L2, SLITRK2, GLDN, RPL21P42, FOXD2-AS1, KHDRBS3, DMC1,
KAT2B, OR6J1, ZNF536, BBS2, PEX5L-AS1, PIGCP1, LYRM9, HAS2-AS1, NEDD1, GAPDHP51, BEND3P2, PRIMA1, TMOD2, PARL, CYP4F24P, EFCAB3, LCNL1, PLEKHA8, TBC1D9B, OR1E1, EBLN2, PRICKLE1, BBS10, SNX13, ZPR1P1,
SPARC, RPS7P5, SLC44A2, OTUD6B, FAM53B, IGFBP6, DDX11-AS1, IGKV1OR2-118, CEP170P1, NAA25, KRT222, GPR37L1, ACTG1P3, SPAG9, CC2D1B, MACC1-AS1, POLR2F, ZBTB37, THAP8, WBP11, SLC35F1, L1CAM, LINC03124, THAP9-AS1, CADM3,
ZC3H6, TAB2, OR1L8, MIR4500HG, CNP, CBLB, ZNHIT6, RNA5SP467, EIF2AP4, TAS2R20, LINC00222, CALCOCO2, CST1, PPIE, ANKRD10-IT1, LINC00639, CTBP2P7, EIF4ENIF1, ST8SIA6-AS1, FAM76B, UACA, MAN2A2, TAB1, MPRIP, DKFZP547L112,
SEC14L5, FAM133CP, SRGAP2B, NF1P2, SCUBE1, RANP4, SH3PXD2A, OR11J2P, FEM1AP1, CCT4P1, PLEKHA7, NLRP14, POLR3G, RPS8P6, PRODH, KANSL1L, MGAT3, SH3D19, LGI2, ZNF708, STX7, TCAM1P, MEGF9, IL34, PIKFYVE,
ZSCAN30, CDKL3, SCCPDH, COPZ2, SCRN1, PNPT1P1, MIR4524B, PRDM4, PDGFRL, MVB12B, EZH1, PTCH2, BRWD1, CHADL, OR1B1, PIK3C3, TAF13P2, CXorf49B, MRAS, IZUMO4, MESTP1, AASS, CYP1B1, DRAXIN, GXYLT1,
MTR, HERC2P3, CYP4B1, EMC2, GRIN2B, AP1S2, CHUK, LMCD1-AS1, GON4L, NRXN1, FLRT2, ARB2A, LOC100421166, PLAG1, RASGEF1A, ATP5PBP5, USP16, PXT1, NUP133, VIM2P, SNORA63, TRDMT1, SCN9A, GUCA1B, FGF1,
ABCF2P1, RNA5SP393, SNORD1B, PXN, PTPN9, HSD17B3, PRKCA, TERB1, NOG, TRPV3, LRRTM4, PLEKHG2, ZNF565, PTP4A1P3, TMEM72-AS1, INO80D, KLHL29, RPL21P135, MAP3K11, MYCN, OR7E99P, BICD1, UBTD2, STK31, LRRC4C,
PLOD3, PIWIL2, CADM2-AS1, ZNF90P1, RBM25, TEX22, VENTX, BMP2K, CD99L2, RPL21P65, FNDC1-IT1, C12orf56, FTH1P16, ACER3, LYPD6, TXNL4B, SIPA1L2, SRGAP2C, ESF1, THAP12P2, RAP1GDS1, NEK3, TRPV1, ZNF644, DNM1P50,
ANAPC10, TSPY2, PACS2, OR8S1, FIRRM, HES7, MYL6P1, RPS5P2, EMILIN3, FRS2, TTYH2, CYP1B1-AS1, MMP28, LAMB1, SPTAN1, USP46, FOXS1, NDUFB1P2, BIN3, LINC00458, DNAJB14, SETP17, KCNA2, DUSP15, C1orf198,
ADGRD1, CNBD2, FBXO38, DKK2, NRN1, MTSS1, RNU1-16P, SRGAP2-AS1, LINC00327, UBOX5, IGSF11, PROS2P, ANKRD33B-AS1, C1QTNF9-AS1, TMEM31, ASCC1, ARL13B, FAM234A, ZKSCAN8P1, ZNF624, PPP1R1C, NKAIN2, OR1K1, FZD2, OR14C36,
GPM6B, COL6A4P1, QTMAN, AFAP1L2, USP6NL, RBMS3, ZNF22-AS1, MRPS36P5, TADA1, SYNE3, SMIM29, KLF15, AHCYP7, RFTN2, RPS3AP53, FAM20B, MYO16-AS1, NCKAP5L, TMEM225B, LPAR1, RAPGEF6, MLIP, HSPD1P6, GLUL, ORC5,
FKTN, GPSM1, ANKRD33, GMFB, MFAP5, ARFGAP2, HIGD1AP11, TRIM8, HNRNPMP1, OR1L4, RAB3GAP2, FAM120C, XPOTP1, SVIP, PLP1, KHDC3L, PSRC1, TEAD1, FTH1P10, POU3F2, GFRA1, SHISA6, KIAA1755, A4GALT, UFL1,
RGL1, KCTD4, RDH10, PHLDB1, PHB1P9, L1TD1, FLNB-AS1, RPL31P61, TADA2A, TUBA1B, TTLL9, SNORA70F, SEMA5A-AS1, RLIMP1, ATXN7, ANKRD13B, CYP19A1, ARHGEF26-AS1, TMEM117, ADARB2, SMIM43, ITGB4, ZFAND5, B4GALNT1, DNAAF9,
UGT8, CASP8AP2, RPL7P56, MBP, SOX2-OT, MT3, PAQR6, ACBD7, CFHR4, MTURN, RDH8, FSTL3, VPS13C, CNKSR2, OR52N4, C12orf76, ANGEL2, BMPR1B, METRN, FEZ1, CCDC171, YEATS4, ELMOD2, NUDCD2, FMNL2,
SENP5, SNHG16, CIBAR1-DT, DHX15, EXOSC9, SLC22A3, PPP1R9A, CNN2P2, SEPTIN3, PTPRVP, OR11L1, KRT8P25, NEGR1-IT1, IGLVIVOR22-2, ELMO1-AS1, PTPN12, SNORD121B, SENP2, RSL24D1P6, PTGDS, VXN, SNCA, FXYD7, GAP43, LPIN1,
SNORA12, LINC03122, NRON, C16orf82, RPS27P16, PRPS2, IP6K2, RBL1, LMBRD1, ARID3C, NCAM2, TTYH1, DOCK7, CXADRP2, GABRR1, MBL2, OPHN1, UBE2E3, ZNF33CP, ABCA6, RRH, C1QL1, AVPI1, OR6R1P, RANP9,
THAP12P3, ARL10, STEAP1B, RGCC, LINC00641, FRMD3, ZNF534, HMGB3P24, SLITRK5, USP45, RPS4XP14, FBXO3, PCCA-AS1, MIR3917, PPT2, STMN1, GALNT17, LRRC7, RNU6-10P, USP50, PCTP, MTCO2P1, OR4N4, PFN4, HPS5,
CALM2, KRT18P35, PXN-AS1, BORCS5, TLE1P1, GAS2, KLF9, TEX26-AS1, PSMB11, IGSF1, CDADC1, LZTS1, P2RY12, HORMAD1, IFIT6P, NPM1P37, SYT10, SHOX2, TAS2R15P, ULK2, SEC22C, MAGI2-AS3, DHX38, IFNGR2, RPL39P5,
ATXN3, LHFPL6, PEX5L, FSTL5, METAP1D, SHISA3, CHRM5, ENHO, FZD1, SLITRK1, HSD17B7P1, AUTS2, LINC02873, THSD7A, RTTN, AGBL3, CYP4Z1, PTPN21, TAC1, ZEB2, SLC1A7, HMGN1P35, MIR761, TERF1P4, FTH1P20,
PTPN5, KIAA1549L, SLC6A20, TRIM43CP, ASH1L, ZNF723, CCL26, SLC25A14P1, HSPA7, RNU5E-6P, LINC00485, SV2B, STARD3, LINC00354, FOXC2, NKAIN3, PROSER2, SMIM19, SETP11, FMN2, FOXD4L5, CADM2, VCX, CLIP2, MOBP,
MYOZ3, CELF2-AS2, CPSF4, CNPY1, LSMEM2, LIPC, ZRANB2-DT, CDRT8, TUBB2B, IGSF8, DYNC1LI2, AKR1B1, MIR9-2HG, SLC2A1-DT, EEF1A1P34, KRT8P1, SORBS3, YIPF4, ZNF397, CCNT2, CCNYL2, MYOC, PAAF1, PRRG1, IPO8,
ATAD3C, UBE2E1-AS1, ST3GAL6-AS1, ACTR3P2, ATXN7L1, NPFF, FRYL, RNA5SP483, LATS2-AS1, TBCB, FA2H, IGBP1P4, DOCK5, OR7E47P, THBS4, RSKR, TFAMP1, RPSAP51, AURKB, MTRNR2L6, CLEC18B, ROM1, MIR1915HG, GRM2, DCUN1D2-AS,
FAHD2CP, ERBIN, RPS3AP22, NSRP1, PLCD1, FBXL3, FAM81A, KRT8P48, ALMS1-IT1, RNA5SP345, ARL8A, ZNF705EP, POGK, NUDT3, GARIN2, FAM156B, HCFC2, KATNBL1, ATL1, ATP11AUN, FRMD8P1, RPL7AP8, CIAPIN1P, FABP7P2, FAIM2,
FOXJ3, GPKOW, ARGFXP1, SEH1L, RAB28, FNBP1P1, ALDH3B1, ZNF311, EBLN1, TSEN2, RUNX1T1, ZNF280A, CALHM5, FAM156A, TNRC6B, HMGN1P24, OMD, LEPR, FAM168A, HIPK4, FKBP5, SLC9B1, ZCCHC17, LINC00924, CTDSPL,
PITHD1, HRH1, SRGAP2, ABL2, WSB1, RHOJ, ZMYM2, KDM3A, ARHGAP22-IT1, MRPS16P1, RNA5SP268, ZEB2-AS1, LINC00612, RMDN1, UCK1, DRAXINP1, RNA5SP196, TMEM51-AS1, PPP1R8P1, GJA1P1, PAFAH1B2, KLRA1P, DCUN1D3, RPS10P14, POLK,
CFHR3, SMOX, RAP2A, KDSR, CSMD2, EML3, IGIP, BROX, SEMA5B, STXBP3, TAS2R31, R3HDM2P1, CICP9, RAPSN, CYP2W1, MASP2, MAG, SMARCE1P2, KLC1, NFATC3, FTH1P7, PTPRS, NCOA1, PRRG4, CIMIP4,
OR52H1, RAD17P2, RASSF8, RBMXL1, SDK2, GPC1, ENY2, PLCB4, OR51A10P, SLC16A12, OR4M2, PTPRU, ZNF445, STK32A, RASA2, KCTD12, SUV39H1, HIGD1AP18, E2F5, CENPQ, ADIPOR2, RPS10P20, CTNNA3, UBOX5-AS1, SV2C,
KCTD3, KCNQ1DN, FOXN2, TACC1, FBXW4P1, NPIPB8, RNGTTP1, MAGEB2, CARF, GAPDHP2, TBCCD1, FGF7, CAPRIN2, MTMR2, UTRN, DNM1P47, PLEKHB1, RPL3P10, TRAPPC8, SLCO1C1, HMGN2P15, COQ8B, UQCRHP2, TERF1P5, AKR1E2,
TOM1L2, JAKMIP2, ZCWPW2, PEX5L-AS2, DONSON, CEP85, NLGN3, CCDC25, SNORA58, CDKN1B, ARHGEF40, POGLUT2P1, MTCL1P1, NDST3, GPR173, OR8B3, ELMO1, TBC1D23, ITPK1, MAGEB3, PSMC1, CHST3, DSE, ABHD12, TBC1D12,
ZNF585A, OSBPL9, SMIM5, RPP30, RBM43, FGF7P2, CTNNAL1, GRK7, EIF2B4, RCAN1, CBX2, ETF1P2, MED4, RPL37P3, AMOTL2, DOK6, RAMP2-AS1, FGL2, C8orf58, SRSF3, CAPS, MTND1P10, RPS3AP3, DIP2A, HDAC11,
LINC00840, MIR218-1, ANKRD12, NKX6-2, RNA5SP474, ARHGAP15, PODN, SKA2, ANP32D, RNU6ATAC4P, ARHGAP31, VPS26A, ZNF621, CBX5P1, HEATR5A, DCLRE1CP1, PRPF40A, GABPB2, UXS1, RPS4XP6, KIF3C, SALL4P2, NUTM2D, MIR26A2, DAB1,
TAS2R6P, AGO3, RLIMP2, EIF5B, KCNE2, CERS1, SCML2P2, RO60, CASC3, GPR151, SPATA22, LINC00052, SLC25A2, RRN3P2, DAOA-AS1, FGFR1OP2, NANOGP8, VIM, OPCML, KLRG2, TECRP2, NPM1P18, SNORD45C, NDUFA11, EXOC7P1,
RICTOR, CCDC7, LGI1, FAM171A1, GPC6, RASSF1, ARHGAP12, UQCRBP3, CD59, AMD1P1, ADGRL3, ATG12, FXYD1, MACIR, ELMO2, GXYLT1P2, TTF1, IFT54, CLEC16A, MCRIP1, NIM1K, DNAJC10, PDE6C, CHCHD6, MYCNOS,
SWT1, OR52N1, GCNA, CNTN4, YPEL2, DVL1, JTBP1, ATRIP, RALBP1, ZNF383, XPO1, CECR7, LAS1L, RNPC3, TGFBI, ERI3-IT1, RPL26P9, CLMAT3, CAPN11, ATOH8, GAREM1, MRPS6, CPXM2, RPL29P24, RIMKLBP2,
BMP8A, GULP1, USP32P1, CCDC149, GOLGA6A, THAP6, ATP1A4, MAB21L1, AFAP1L1, SBF2, LONRF1, RPS2P45, INTS10, SREBF2, CRYZL1, RBM46, KCTD9P1, SHLD2P3, FTH1P12, FOXO1, RPL34-DT, CWC27, DDX31, DTD1, VN1R17P,
GPR79P, ANKRD10, CYTH3, NFATC1, ITPR3, MYCBP2-AS2, NTM, ANKRD50, RPL5P10, MAGI2, NHS, PIEZO2, PSMB3P2, CCDC3, MTND1P6, RNA5-8SP3, ANKRD36B, ELFN2, CEP44, OR52B6, RFX8, AK5, MAD2L2, CLN5, RNA5SP453,
MTBP, SRP68P1, COL11A1, OR1E2, PHC2, SFPQ, DDHD2, ITPK1-AS1, EBF3, ACTG1P9, DDX3P1, C1orf216, GGT8P, LINC00667, SLC25A40, ORC3, ALG14, KRTAP19-8, ZCWPW1, MED14, PIGFP1, MAPK1, SLC36A2, TENM2, GPR155,
OR3A3, BMS1P3, ZMAT1, NUDT19P5, INTS4, SLC16A8, CCSAP, PPP6R2P1, TMEM198B, PCNPP3, HSPA8P6, PARP1, SLC15A3, DOCK1, FANCB, U2SURP, CCL27, RNA5SP496, ADD1, GSTCD, HEPACAM, EEFSEC, RXRG, DDIT4, CNOT2,
HERC2P2, ZNF484, INGX, COL8A2, C1orf94, RINT1, SLC27A6, SLC7A6OS, FTH1P5, GNL3LP1, APBB2, AQP7P4, TMA16P1, GPR17, ALG5, NMBR, ATG2B, SMIM13, CNTN2, CPSF4L, RHOT1P2, DMXL1, ERF, DRC11L, C5,
PTAR1, GFAP, SP7, GALNT15, RNF130, GRK4, STAMBP, HMGB1P36, DNM1P17, RNA5SP101, FPGT, ITGA10, AGPAT1, CYP1D1P, LPAL2, RNA5SP492, JHY, CDC14B, KCTD19, ASTN2, H1-9P, PRSS48, GK5, RNY1P4, GRIK2,
KLF6, RPL32P34, ZNF962P, OR2T33, MED15, BANF1P2, TUBA1A, CNN3, HMGN1P15, PRB1, KRT8P9, DLEU7-AS1, RGS11, BCAS1, SCARA5, ZGRF1, ZKSCAN8P2, SPACA3, CACUL1, CLDND1, RSL24D1P2, RASGRF2, AKAP11, RNA5SP383, PCDH9,
SLCO1B3, DOCK9, TMEM278, MBOAT2, KRT2, PPM1F, OR52U1P, STX8, DDX50P2, MTHFR, TEX21P, OR51B4, ZNF470, KLHL26, APPBP2, PWP2, PELI2, IGKV1OR-2, ACBD6, MAP4, ZNF596, OXR1, ZNF355P, SRSF11, ART3,
POLG, PLXDC2, RNA5SP160, RAB5CP2, TRIB2, NUP155, FAM181B, ACTBP7, KIAA1328, FRMD1, RFLNA, CDK19, MOSMO, ARFRP1, STK11IP, ZNF385C, TPT1-AS1, PFKL, DIP2C, PLAAT3, FCRLB, FNDC1, LINC00609, RNA5SP210, CALM2P2,
LINC00486, ENOPH1, RHOBTB3, PEAR1, MRPS31P2, RPS12P5, ODAPH, TAMM41, PDZRN4, SMIM10, ANKRD20A11P, GNG2, HSFY3P, STX6, C1orf52, NUTM2F, SLC25A36, HIPK3, TMEM50B, CHPT1, RCC2P4, TTC39DP, ZNF285CP, PDZD8, ZNF518A,
CAPNS1, NANOG, CEP83, NR2F2-AS1, ANKUB1, GOPC, UNC93B4, SNORA71C, DNAJC7, ZNF638, DHFR2, CRYZP1, TPTE2, PDS5B, RNF32, FTH1P2, AKAP17BP, FTH1P4, ADAM23, RNY3P9, VAMP4, DUXAP4, POU5F1P3, AQP7P3, INTS4P1,
RHAG, ANK3, TIGD4, UBBP3, TIMM23B-AGAP6, MLH3, ATP9B, LINC00907, SCARNA17, SLC17A7, MINDY1, RPGR, HNRNPA1P50, BCL2, BEAN1, GCGR, MARCHF10, DISP1, NBAS, PRDM16, SHISA7, IGFL3, OR2T8, TOGARAM1, IK,
OR7E14P, NBPF14, PMS2P10, ZNF101P1, PPP2R2B, ALS2, SPATA45, GEMIN8, RPL23AP7, B3GAT1, LINC00349, HM13-AS1, CYP2T1P, KMT2E, RPS4XP9, SSBP2, MIR454, APC2, PSMA2P2, MEIOC, SIRT2, COMP, INPP5F, CLASP2, CACNA1A,
ANKRD40, FAM218A, SLIT2, MMD2, FAM124B, RNA5SP452, AHCTF1, MIX23P5, LOH12CR2, DUTP6, NDRG2, CDH15, TUBB4A, OR52P1, ADAM20, NFX1, NCKIPSD, AMD1, FLYWCH1, XRN1, PLAAT5, ZNF791, UST, TMA16P2, H2AJ,
SFTPA1, HMGXB3, CYP8B1, SLC66A2, ZNF326, CPLANE1, RASA3, MIR3605, DHRS3, IMPG2, DEPDC1B, SNUPN, ZXDC, ARVCF, SNORA71A, RNY4P26, HIKESHI, MMP3, DUSP8P2, CSGALNACT2, SLC7A6, MTOR-AS1, SENP6, MIR548L, USP1,
BOD1L1, GM2AP2, CNTLN, LDHAL6FP, CICP14, KRTAP1-3, RBMS3-AS3, FEZF1-AS1, LRRTM1, HAUS3, TRBVB, TDRD7, ADGRB3, MTMR10, SPATA13, KBTBD3, LRRC37A11P, TSPAN14, TARDBP, LINC00310, MXRA8, RNA5SP79, ZCCHC4, NR3C1, PGAM1P12,
FIS1, VAMP3, TMEM59L, PIGK, RBM7, GAPDHP36, POT1, CLN8, FCGR2C, R3HCC1L, FRA10AC1, SEMA6C, EPS15, ONECUT1, GLDCP1, MOSPD2, B4GALT4, COL5A3, TCEANC, GAPDHP52, ARL13A, OR2W3, LGR5, CNTN4-AS1, MAP4K5,
RAD52, LINC00475, TENM3, TAOK1, H2AZP1, SBDS, PCARE, TBX18, ZNF507, OR9A2, TTL, C1orf50, NTAN1P2, PPEF2, PI4KB, SUN2, PLIN1, UGGT2, KCNQ1OT1, ALDOC, VIRMA, SPATA9, MOB1B, RASAL2, CEP162,
RBMXP4, ST6GALNAC6, SSU72L3, FN3KRP, CNOT8, SLC6A1-AS1, WWC2-AS2, RAB3IL1, RNA5SP340, SEMA7A, TBCE, PAK2, SS18, TRIO, CEP120, WBP2NL, C11orf52, NUP210L, GLDC, EFR3B, TMEM107, RPL21P54, OR2T32P, KLF12, KRT71,
NSMF, KRTAP4-7, OR7E101P, DDTP1, HNRNPA3P9, MMP17, OR8B2, CWF19L2, PACRGL, MON2, RPS4XP2, ANP32AP1, CDH6, RPS11P6, RNASE13, ABCF2, MTND2P26, RAB40B, CUBN, GET1, GAPVD1, FRG1, NCBP1, LRRC72, EFCAB5,
CCDC144BP, DEPDC7, TNS2, DNAJB2, CNOT4, OGFRL1, SEPTIN7P9, RN7SKP5, KRTAP9-9, TMC7, LINC00973, OIP5-AS1, KRTAP11-1, SLC13A3, DCAF13P3, CLIP4, FMR1-AS1, NPM1P8, PHF20L1, LINC00517, DUBR, NOS1, KCNJ9, GPC3, FEZF1,
TAS2R19, KLHDC1, PDZD4, SNORD8, TANGO6, RPS23P1, DUXA, CLEC5A, CIR1P2, SENP7, MTND6P21, CARHSP1, FABP7P1, ZDHHC3, ZNF343, IAH1, OR51K1P, AK3P3, OR7E103P, MBNL2, NAV3, HMGA2, INTU, KIF1A, HNRNPU,
ZNF572, TMED10, MIIP, UBE2E2-DT, CYP17A1-AS1, YEATS2-AS1, SYT11, PRR23E, DYNLT3P1, NUMBL, ARFIP1, NOTCH2NLA, SOX2, KIF1B, LRP4, OR7E55P, PCDH19, FTH1P8, TMPRSS15, SLC25A28, FGD4, IGF2BP2, ATP5PBP7, TRPC5OS, WASHC4,
MED4-AS1, OSTCP8, TSPYL6, FBXO4, ZNF35, AICDA, MICAL3, ZNF442, SNORD5, TTC23L, ACTR3BP4, TMX3, GMCL1, GRAMD1B, IGKV2OR22-3, C8orf33, ZFP28, LAMA2, SNRPB2, GDPD5, SNORD117, ZBTB1, BORCS6, AGAP1, TNNC1,
KLHL35, TLL2, STAG3L2, MTND5P8, DHODH, ZNF847P, SORCS3, STX16, CHML, PLCE1-AS1, CICP22, CDRT4, KIF5A, CLK4, RNASE8, PAK1IP1, LZTS1-AS1, ADGRG2, B3GNT1, PDE8A, BEND3P3, PRB2, MIR661, DNM1P28, GABRQ,
GOLGA6B, TRIM23, SAP30, H2AZ2, PA2G4P2, HIP1, WDR86, TMEM256P1, PRKX-AS1, AIDA, PCYOX1L, MAP3K4, AQP7P2, PCDH8, HNRNPH1P1, BACH2, DSPP, ATXN2, IPO11, NID2, CYP7A1, KCNJ10, ATP8B5P, VAC14-AS1, SNX7,
CICP13, CEP112, OR11M1P, TK2, LPL, TASP1, HHIP-AS1, SVBP, MRPS36P2, CEP192, ZMAT5, UBE2CP3, OR7E158P, ZNF300P1, MIR181A1HG, OR7E155P, MYO5A, DDX10, BDP1, SNX5P1, KRT18P9, SOS2, PFDN1, CFHR1, IKZF5,
SMIM23, BEND2, VGLL3, DPRXP6, THBS3, BRD10, ACP7, SERINC1, CLCN6, TMEM255A, LHX6, ELOB, GUSBP4, MIR4644, CICP18, MRPL45P2, KRTAP2-1, TNNI3K, SNX6, BCAR3, GTPBP6, ZNF736, GABRA2, HIF1AP1, VIM-AS1,
CLMN, RAB6A, ANKRD20A1, ECPAS, GSN, SLCO1B1, SLC25A6P3, CCDC152, BPTF, C16orf86, ARHGAP10, UBAP2, SETP8, DIRAS2, NR4A2, GABRG1, SGMS1, SMIM17, RSL24D1P8, GPATCH2, OCLM, MIPEPP1, RASSF4, LATS2, PEA15,
HMGB3P7, LRP4-AS1, SRRM1, CYP4A22, RIC8B, RNU6-8, BICC1, CASTOR1, H1-7, CLCF1, MSTO2P, OR51B6, ACTR3B, LRRN1, CAVIN3, RPL23AP67, RUFY2, GASK1A, RPL32P1, STK38, KATNA1, ELOBP4, XPA, SOX17, FGF22,
PRAP1, NR2C1, RAB30, KRT25, INTS4P2, ANGPTL5, NAPG, OSMR-DT, ERBB2, ACTG1P4, SLC20A2, GOLGA2P6, EGFLAM, ZNF592, SMAD2, KCNG3, KNOP1, GDF10, SLC27A1, ELOCP20, ABHD15, STEAP4, WWP2, CRIPT, COL21A1,
ERBB3, PLEKHA2, SOX13, TMEM98, RPS23P9, CHRFAM7A, TUBB3P2, RNA5SP25, NLGN4X, ANKAR, SCML1, PANK2, ZBTB41, ZNF345, HMGB3P12, SPTBN4, FAM199X, DDHD1, TAS2R5, C11orf24, CEBPD, SPATA31G1, BCRP8, CPEB1, KIFBP,
YWHAH-AS1, ATF7, RBM28, FAM30C, OR2M4, FAM177A1, OSTN, GOLGA8H, SNORD100, EFCAB13, RNA5SP118, VAT1L, BPGM, WDR17, CEP63, HSPG2, DNAJB8-AS1, OLFM1, RASAL2-AS1, WBP1L, TEF, FCF1P7, RNU11, WTIP, ETF1P1,
CENPB, JAM3, FAHD2B, CELF2, FEZ2, FGF18, GAPDHP55, MAMLD1, CLK1, NRP2, CPNE2, HABP4, ANKRD28, IMMP2L

Low expression (210):
LINC00919, EPB41, UBB, MIR29B2, NXPH2, CCDC70, IGLV2-33, NT5DC1, RTP3, IFNA1, TMEM182, POTEJ, MAP3K9, TPI1P3, PEBP1P1, SRXN1, ATRNL1, DOK7, CHAC1, CENPV, TTC39A, SLC44A5, LAMC3, CITED4, SPATA24,
CRISP1, MIR29C, TLX1, OGDHL, UMODL1, OR10A5, OR56A3, PRAMEF12, IFNLR1, UQCRFS1P1, SACK1G, SRP9P1, SMYD2, MSL3B, LYZL4, RPL12P37, SLC38A1, SETP21, CSN2, SLAMF6P1, FASTKD5, HMGB3P27, RPSAP1, TMPRSS3, ST6GAL2-IT1,
STRBP, C1orf53, STARD10, RORC, HAO1, TUBB4B, MIR1307, GS1-24F4.2, LRRC43, KNG1, CYP4F23P, CAMSAP3, TUBA4A, F2RL1, CCDC85C, SUSD4, SLC45A4, ZNF827, MIR93, TEX11, NRBF2P4, DSCR4, A1CF, ARGFX, TDO2,
TMEM217, REG3A, ACHE, OR51S1, LINC02869, CHCHD2, ACTL9, ATP5MC2P4, ESPNP, FANCD2OS, CNNM1, HS3ST3B1, BCL7A, C22orf42, CTAGE10P, GBP6, H3C6, LINGO4, MIR23B, LRRC2, AMBP, CERK, NPAP1P6, RAET1K, UBE2F,
CPN2, ATP5MG, COX7C, SLC22A13, TRAPPC5, TARDBPP2, CD5L, ONECUT2, IFFO2, GOLGA6L2, MUC16, TPTE, ATP5F1D, TTC22, ATP1B1, MTFP1, ANO5, CPN1, BCL2L10, HIGD2A, TGFBR3L, KDF1, CT62, PRAMEF4, GSTA7P,
UQCRH, GC, LMTK3, ZNF784, ARHGEF38-IT1, MSRB2, XK, MAT1A, GLRX5, HRG, TMEM132D, FCRL4, FGB, DIRAS1, FOXI1, MAP7, UBBP1, C8A, OPA3, AHSG, OR5M4P, CDC34, RAB5IF, CASC9, KRT18,
OR1M1, SLCO5A1, RAG1, GSR, TERT, OCIAD2, RXFP1, RAB15, UQCRFS1, SLC6A18, POLDIP2, MCRIP2, SGPP2, KRT8, SERPINA11, HYAL3, ALDOA, CRB3, GNB5, TUBA4B, NLRP9P1, KRT8P45, FTLP17, IDH2, LTK,
SPINK1, HAUS1P2, SEPHS2, PPIF, SIRT4, RPS18P1, RPS24P17, NDUFB11, DMTN, ECSIT, AURKAIP1, TAFA4, MEIS2, PPP1R2B, TGIF2P1, AFM, COX6B1, ZNF671, ZNF154, PRKCQ-AS1, TADA2B, LYPLA1P3, EMC6, ZDHHC11B, NSUN7,
FAM110C, CEACAM1, REG1B, TIMCC, ITPKA, SERTAD4BP, S1PR5, MRPL54, OR8D2, FAM43B
